NFATC1 (nuclear factor of activated T cells 1) (part 1 of 4)
Homo sapiens, TFLink, small- and large-scale evidence

Targets (11783):
A2M, A3GALT2, A4GALT, AAAS, AACS, AADAT, AAGAB, AAK1, AAMDC, AAMP, AANAT, AAR2, AARS1, AARS2, AARSD1, AASDH, AASDHPPT, AASS, AATF, ABCA12, ABCA3, ABCA5, ABCA6, ABCA7, ABCB10,
ABCB6, ABCB7, ABCB8, ABCB9, ABCC1, ABCC10, ABCC12, ABCC4, ABCC5, ABCC8, ABCD1, ABCD2, ABCD3, ABCD4, ABCE1, ABCF1, ABCF2, ABCF3, ABCG2, ABHD1, ABHD10, ABHD11, ABHD12, ABHD13, ABHD14A,
ABHD14A-ACY1, ABHD14B, ABHD15, ABHD16A, ABHD17A, ABHD17B, ABHD17C, ABHD18, ABHD2, ABHD3, ABHD4, ABHD5, ABHD6, ABHD8, ABI1, ABI2, ABI3, ABI3BP, ABITRAM, ABL1, ABL2, ABLIM1, ABLIM2, ABLIM3, ABR,
ABRACL, ABRAXAS1, ABRAXAS2, ABT1, ABTB2, ACAA1, ACAA2, ACACA, ACAD10, ACAD11, ACAD8, ACAD9, ACADM, ACADS, ACADSB, ACADVL, ACAP1, ACAP2, ACAP3, ACAT1, ACAT2, ACBD3, ACBD4, ACBD5, ACBD6,
ACCS, ACD, ACE2, ACER2, ACIN1, ACKR2, ACKR3, ACKR5, ACLY, ACO1, ACO2, ACOT12, ACOT13, ACOT2, ACOT7, ACOT8, ACOT9, ACOX1, ACOX2, ACOX3, ACOXL, ACP1, ACP2, ACP6, ACRBP,
ACSBG2, ACSF2, ACSL1, ACSL3, ACSL4, ACSL6, ACSM1, ACSS1, ACSS2, ACSS3, ACTB, ACTG1, ACTL6A, ACTMAP, ACTN1, ACTN3, ACTN4, ACTR10, ACTR1A, ACTR1B, ACTR2, ACTR3, ACTR3B, ACTR5, ACTR6,
ACTR8, ACTRT3, ACVR1, ACVR1B, ACVR2A, ACVR2B, ACVRL1, ACY1, ACYP1, ACYP2, ADA, ADAM10, ADAM11, ADAM15, ADAM17, ADAM19, ADAM22, ADAM28, ADAM7, ADAM9, ADAMTS1, ADAMTS10, ADAMTS3, ADAMTS4, ADAMTS6,
ADAMTS7, ADAMTS9, ADAMTSL1, ADAMTSL4, ADAP2, ADAR, ADARB1, ADAT1, ADAT2, ADAT3, ADCK1, ADCK2, ADCK5, ADCY4, ADCY5, ADCY6, ADCY7, ADCY9, ADD1, ADD3, ADGRA3, ADGRB2, ADGRD1, ADGRE3, ADGRE5,
ADGRF3, ADGRG1, ADGRG6, ADGRL4, ADGRV1, ADH5, ADHFE1, ADI1, ADIG, ADIPOR1, ADIPOR2, ADISSP, ADK, ADM, ADNP, ADNP2, ADO, ADORA2A, ADPGK, ADPRH, ADPRM, ADPRS, ADRM1, ADSL, ADSS1,
ADTRP, AEBP2, AEN, AFAP1, AFAP1L1, AFDN, AFF1, AFF3, AFF4, AFG1L, AFG2A, AFG2B, AFG3L2, AFMID, AFTPH, AGA, AGAP1, AGAP2, AGAP3, AGBL2, AGBL3, AGBL5, AGER, AGFG1, AGFG2,
AGGF1, AGK, AGL, AGO1, AGO2, AGO3, AGO4, AGPAT1, AGPAT2, AGPAT3, AGPAT4, AGPAT5, AGPS, AGTPBP1, AGTRAP, AHCTF1, AHCY, AHCYL1, AHCYL2, AHDC1, AHI1, AHNAK, AHNAK2, AHR, AHRR,
AHSA1, AHSA2P, AIDA, AIF1L, AIFM1, AIG1, AIMP1, AIMP2, AIP, AIRIM, AJAP1, AJUBA, AK1, AK2, AK3, AK6, AK7, AK8, AK9, AKAP1, AKAP10, AKAP11, AKAP12, AKAP13, AKAP17A,
AKAP19, AKAP3, AKAP5, AKAP7, AKAP8, AKAP8L, AKAP9, AKIP1, AKIRIN1, AKIRIN2, AKNA, AKR1A1, AKR1B1, AKR1B15, AKR1C3, AKR1D1, AKR7A2, AKT1, AKT1S1, AKT2, AKT3, AKTIP, ALAD, ALAS1, ALCAM,
ALDH16A1, ALDH18A1, ALDH1A1, ALDH1A2, ALDH1A3, ALDH1B1, ALDH1L1, ALDH2, ALDH3A1, ALDH3A2, ALDH3B1, ALDH4A1, ALDH5A1, ALDH6A1, ALDH7A1, ALDH8A1, ALDH9A1, ALDOA, ALDOC, ALG1, ALG10, ALG10B, ALG11, ALG12, ALG13,
ALG14, ALG2, ALG3, ALG5, ALG6, ALG8, ALG9, ALK, ALKBH1, ALKBH2, ALKBH3, ALKBH4, ALKBH5, ALKBH6, ALKBH7, ALKBH8, ALMS1, ALOX12, ALOX5, ALPK1, ALS2, ALX3, ALYREF, AMACR, AMBRA1,
AMD1, AMDHD2, AMER1, AMFR, AMH, AMIGO2, AMIGO3, AMMECR1, AMMECR1L, AMN1, AMOT, AMOTL2, AMPD2, AMPD3, AMT, AMZ2, ANAPC1, ANAPC10, ANAPC11, ANAPC13, ANAPC15, ANAPC16, ANAPC2, ANAPC4, ANAPC5,
ANAPC7, ANG, ANGEL1, ANGEL2, ANGPT2, ANGPTL2, ANGPTL4, ANGPTL6, ANK2, ANKFY1, ANKH, ANKHD1, ANKHD1-EIF4EBP3, ANKIB1, ANKLE2, ANKMY1, ANKMY2, ANKRA2, ANKRD1, ANKRD10, ANKRD11, ANKRD12, ANKRD13A, ANKRD13B, ANKRD13C,
ANKRD13C-DT, ANKRD13D, ANKRD16, ANKRD17, ANKRD18B, ANKRD23, ANKRD24, ANKRD26, ANKRD27, ANKRD28, ANKRD31, ANKRD33, ANKRD33B, ANKRD34A, ANKRD36, ANKRD36B, ANKRD37, ANKRD39, ANKRD40, ANKRD42, ANKRD44, ANKRD46, ANKRD49, ANKRD50, ANKRD52,
ANKRD53, ANKRD54, ANKRD66, ANKRD7, ANKRD9, ANKS1A, ANKS3, ANKS6, ANKUB1, ANKZF1, ANO10, ANO5, ANO6, ANO7, ANO8, ANP32A, ANP32B, ANP32E, ANTKMT, ANTXR1, ANTXR2, ANXA1, ANXA11, ANXA2, ANXA3,
ANXA4, ANXA5, ANXA6, ANXA7, AOPEP, AP1AR, AP1G1, AP1G2, AP1M1, AP1S1, AP1S2, AP2A1, AP2A2, AP2B1, AP2M1, AP2S1, AP3B1, AP3D1, AP3M1, AP3M2, AP3S1, AP3S2, AP4B1, AP4E1, AP4M1,
AP4S1, AP5M1, AP5S1, AP5Z1, APAF1, APBA1, APBA3, APBB1, APBB2, APBB3, APC, APC2, APEH, APEX1, APEX2, APH1A, APH1B, API5, APIP, APLF, APLN, APLP2, APMAP, APOBEC3C, APOBEC3D,
APOBEC3F, APOBEC3G, APOE, APOL2, APOL3, APOL4, APOLD1, APOOL, APP, APPBP2, APPL1, APPL2, APRT, APTX, AQP1, AQP11, AQR, AR, ARAF, ARAP1, ARAP3, ARB2A, ARCN1, AREL1, ARF1,
ARF3, ARF4, ARF5, ARF6, ARFGAP1, ARFGAP2, ARFGAP3, ARFGEF1, ARFGEF2, ARFIP1, ARFIP2, ARFRP1, ARG2, ARGLU1, ARHGAP1, ARHGAP10, ARHGAP11A, ARHGAP11B, ARHGAP12, ARHGAP17, ARHGAP18, ARHGAP19, ARHGAP20, ARHGAP21, ARHGAP22,
ARHGAP23, ARHGAP24, ARHGAP25, ARHGAP26, ARHGAP27, ARHGAP28, ARHGAP29, ARHGAP31, ARHGAP32, ARHGAP4, ARHGAP42, ARHGAP5, ARHGDIA, ARHGDIB, ARHGDIG, ARHGEF1, ARHGEF10, ARHGEF11, ARHGEF12, ARHGEF15, ARHGEF17, ARHGEF18, ARHGEF19, ARHGEF2, ARHGEF28,
ARHGEF3, ARHGEF33, ARHGEF37, ARHGEF39, ARHGEF4, ARHGEF6, ARHGEF7, ARHGEF9, ARID1A, ARID1B, ARID2, ARID3A, ARID3B, ARID4A, ARID4B, ARID5A, ARIH1, ARIH2, ARIH2OS, ARK2N, ARL1, ARL10, ARL13B, ARL14EP, ARL15,
ARL16, ARL2, ARL2-SNX15, ARL2BP, ARL3, ARL4A, ARL4D, ARL5A, ARL5B, ARL6, ARL6IP1, ARL6IP4, ARL6IP5, ARL6IP6, ARL8A, ARL8B, ARLN, ARMC1, ARMC10, ARMC2, ARMC5, ARMC6, ARMC7, ARMC8, ARMC9,
ARMCX1, ARMCX2, ARMCX3, ARMCX4, ARMCX5, ARMCX6, ARMH1, ARMH3, ARMH4, ARNT, ARNT2, ARPC1A, ARPC1B, ARPC2, ARPC3, ARPC4, ARPC4-TTLL3, ARPC5, ARPC5L, ARPIN, ARPIN-AP3S2, ARPP19, ARRB1, ARRDC1, ARRDC2,
ARRDC3, ARSA, ARSB, ARSD, ARSG, ARSJ, ARSK, ART4, ARV1, ARVCF, ASAH1, ASAH2B, ASAP1, ASAP2, ASAP3, ASB1, ASB13, ASB2, ASB3, ASB6, ASB7, ASB8, ASB9, ASCC1, ASCC2,
ASCC3, ASDURF, ASF1A, ASF1B, ASGR1, ASH1L, ASH2L, ASL, ASMTL, ASNS, ASNSD1, ASPH, ASPHD1, ASPHD2, ASPSCR1, ASRGL1, ASS1, ASTE1, ASTL, ASTN2, ASXL1, ASXL2, ASXL3, ATAD1, ATAD2,
ATAD2B, ATAD3A, ATAD3B, ATAT1, ATE1, ATF1, ATF2, ATF3, ATF4, ATF5, ATF6, ATF6B, ATF7, ATF7-NPFF, ATF7IP, ATF7IP2, ATG10, ATG101, ATG12, ATG13, ATG14, ATG16L1, ATG16L2, ATG2A, ATG2B,
ATG3, ATG4A, ATG4B, ATG4C, ATG4D, ATG5, ATG7, ATG9A, ATG9B, ATIC, ATL1, ATL2, ATL3, ATM, ATMIN, ATN1, ATOH8, ATOSA, ATOSB, ATOX1, ATP10D, ATP11A, ATP11B, ATP11C, ATP13A1,
ATP13A3, ATP13A4, ATP1A1, ATP1A2, ATP1A3, ATP1B1, ATP1B3, ATP23, ATP2A1, ATP2A2, ATP2B1, ATP2B3, ATP2B4, ATP2C1, ATP5F1A, ATP5F1B, ATP5F1C, ATP5F1D, ATP5F1E, ATP5IF1, ATP5MC1, ATP5MC2, ATP5ME, ATP5MF, ATP5MF-PTCD1,
ATP5MG, ATP5MJ, ATP5MK, ATP5PB, ATP5PD, ATP5PF, ATP5PO, ATP6AP1, ATP6AP1L, ATP6AP2, ATP6V0A1, ATP6V0A2, ATP6V0B, ATP6V0C, ATP6V0D1, ATP6V0E1, ATP6V0E2, ATP6V1A, ATP6V1B2, ATP6V1C1, ATP6V1D, ATP6V1E1, ATP6V1E2, ATP6V1F, ATP6V1G1,
ATP6V1G2, ATP6V1G2-DDX39B, ATP6V1H, ATP7B, ATP8A1, ATP8B1, ATP8B2, ATP8B3, ATP9B, ATPAF1, ATPAF2, ATPSCKMT, ATR, ATRAID, ATRIP, ATRN, ATRX, ATXN1, ATXN10, ATXN1L, ATXN2, ATXN2L, ATXN7, ATXN7L1, ATXN7L3,
ATXN7L3B, AUNIP, AUP1, AURKA, AURKAIP1, AURKB, AURKC, AUTS2, AVEN, AVIL, AVL9, AVPI1, AVPR2, AXDND1, AXIN1, AXIN2, AXL, AZI2, AZIN1, AZIN2, B2M, B3GALNT1, B3GALNT2, B3GALT4, B3GALT6,
B3GAT3, B3GNT2, B3GNT5, B3GNT7, B3GNT8, B3GNT9, B4GALT1, B4GALT2, B4GALT3, B4GALT4, B4GALT5, B4GALT7, B4GAT1, B9D1, B9D2, BAALC, BABAM1, BABAM2, BACE1, BACE2, BACH1, BACH2, BAD, BAG1, BAG2,
BAG3, BAG4, BAG5, BAG6, BAHCC1, BAIAP2, BAIAP3, BAK1, BAMBI, BANF1, BANK1, BANP, BAP1, BAP18, BARD1, BASP1, BATF2, BATF3, BAX, BAZ1A, BAZ1B, BAZ2A, BAZ2B, BBC3, BBIP1,
BBLN, BBOF1, BBS1, BBS10, BBS12, BBS2, BBS4, BBS5, BBS7, BBS9, BBX, BCAM, BCAN, BCAP29, BCAP31, BCAR1, BCAR3, BCAS2, BCAS3, BCAT1, BCAT2, BCCIP, BCDIN3D, BCKDHA, BCKDHB,
BCKDK, BCL2, BCL2L1, BCL2L11, BCL2L12, BCL2L13, BCL2L2, BCL3, BCL6, BCL6B, BCL7B, BCL7C, BCL9, BCL9L, BCLAF1, BCOR, BCORL1, BCR, BCS1L, BDH2, BDKRB1, BDKRB2, BDP1, BECN1, BEND3,
BEND6, BEND7, BET1, BET1L, BEX3, BEX4, BFAR, BFSP1, BFSP2, BHLHE40, BICD1, BICD2, BICRA, BICRAL, BID, BIN1, BIN2, BIN3, BIRC2, BIRC3, BIRC5, BIRC6, BIVM, BIVM-ERCC5, BKGD,
BLCAP, BLK, BLM, BLMH, BLNK, BLOC1S1, BLOC1S2, BLOC1S3, BLOC1S4, BLOC1S5, BLOC1S5-TXNDC5, BLOC1S6, BLTP1, BLTP2, BLTP3A, BLTP3B, BLVRA, BLVRB, BLZF1, BMAL1, BMAL2, BMERB1, BMF, BMI1, BMP1,
BMP2K, BMP4, BMP6, BMP8A, BMPR1B, BMPR2, BMS1, BMX, BNC1, BNC2, BNIP1, BNIP2, BNIP3, BNIP3L, BOC, BOD1, BOD1L1, BOK, BOLA1, BOLA3, BOP1, BORA, BORCS5, BORCS6, BORCS7,
BORCS7-ASMT, BORCS8, BPGM, BPHL, BPNT1, BPNT2, BPTF, BRAF, BRAP, BRAT1, BRCA1, BRCA2, BRCC3, BRD1, BRD10, BRD2, BRD3, BRD3OS, BRD4, BRD8, BRD9, BRF1, BRF2, BRI3, BRICD5,
BRIP1, BRIX1, BRK1, BRMS1, BRMS1L, BROX, BRPF1, BRPF3, BRSK1, BRSK2, BRWD1, BRWD3, BSCL2, BSDC1, BSG, BSN, BST2, BTAF1, BTBD1, BTBD10, BTBD18, BTBD19, BTBD2, BTBD3, BTBD6,
BTBD7, BTBD8, BTBD9, BTD, BTF3, BTF3L4, BTG1, BTG2, BTG3, BTK, BTLA, BTN2A1, BTN2A2, BTN3A2, BTRC, BUB1, BUB1B, BUB3, BUD13, BUD23, BUD31, BYSL, BZW1, BZW2, C10orf143,
C11orf24, C11orf42, C11orf65, C11orf68, C11orf71, C11orf91, C11orf96, C11orf98, C12orf43, C12orf57, C12orf60, C12orf76, C14orf119, C14orf132, C14orf93, C15orf40, C15orf61, C16orf46, C16orf54, C16orf86, C16orf89, C16orf90, C16orf95, C17orf100, C17orf58,
C17orf75, C18orf21, C18orf32, C18orf54, C19orf12, C19orf25, C19orf38, C19orf44, C19orf47, C19orf48P, C19orf53, C19orf67, C19orf73, C19orf81, C1D, C1GALT1, C1GALT1C1, C1GALT1C1L, C1orf122, C1orf159, C1orf174, C1orf185, C1orf21, C1orf216, C1orf232,
C1orf35, C1orf50, C1orf52, C1orf53, C1orf54, C1orf56, C1orf74, C1QBP, C1QTNF1, C1QTNF2, C1QTNF5, C1QTNF6, C1R, C1RL, C2, C20orf204, C20orf96, C21orf58, C21orf91, C22orf23, C22orf39, C22orf46P, C2CD2, C2CD2L, C2CD3,
C2CD4B, C2CD5, C2orf15, C2orf42, C2orf68, C2orf69, C2orf76, C2orf80, C2orf81, C2orf92, C3, C3orf38, C3orf49, C3orf62, C3orf86P, C4orf33, C4orf36, C4orf46, C5orf15, C5orf22, C5orf24, C5orf34, C5orf52, C6orf120, C6orf136,
C6orf141, C6orf47, C6orf52, C6orf58, C6orf62, C6orf89, C7orf25, C7orf57, C8G, C8orf33, C8orf44, C8orf48, C8orf58, C8orf76, C9, C9orf152, C9orf43, C9orf72, C9orf78, C9orf85, CA12, CA13, CA5B, CA8, CA9,
CAAP1, CAB39, CAB39L, CABCOCO1, CABIN1, CABLES1, CABP1, CABP4, CABYR, CACFD1, CACHD1, CACNA1C, CACNA2D1, CACNB1, CACNB3, CACNG6, CACNG8, CACTIN, CACUL1, CACYBP, CAD, CADM1, CADM4, CADPS2, CAGE1,
CALB2, CALCOCO1, CALCOCO2, CALCRL, CALD1, CALHM2, CALHM5, CALM1, CALM2, CALM3, CALML4, CALR, CALR3, CALU, CAMK1, CAMK2B, CAMK2D, CAMK2G, CAMK2N1, CAMK4, CAMKK1, CAMKK2, CAMKMT, CAMLG, CAMSAP1,
CAMSAP2, CAMTA1, CAMTA2, CAND1, CANT1, CANX, CAP1, CAPG, CAPN1, CAPN10, CAPN11, CAPN12, CAPN14, CAPN15, CAPN2, CAPN5, CAPN7, CAPNS1, CAPRIN1, CAPRIN2, CAPS2, CAPZA1, CAPZA2, CAPZB, CARD10,
CARD16, CARD19, CARD6, CARD8, CARF, CARHSP1, CARINH, CARM1, CARNMT1, CARS1, CARS2, CASC3, CASD1, CASK, CASKIN2, CASP10, CASP12, CASP14, CASP2, CASP3, CASP4, CASP6, CASP7, CASP8, CASP9,
CAST, CASTOR1, CASTOR3P, CAT, CATIP, CATSPER1, CATSPERD, CATSPERE, CATSPERG, CAV1, CAV2, CAVIN1, CAVIN2, CAVIN3, CBFA2T2, CBFB, CBL, CBLB, CBLL1, CBLN3, CBR1, CBR3, CBR4, CBX1, CBX2,
CBX3, CBX4, CBX5, CBX6, CBX7, CBX8, CBY1, CBY3, CC2D1B, CC2D2A, CC2D2B, CCAR1, CCAR2, CCDC102A, CCDC102B, CCDC106, CCDC107, CCDC110, CCDC112, CCDC117, CCDC12, CCDC120, CCDC121, CCDC122, CCDC124,
CCDC125, CCDC126, CCDC127, CCDC134, CCDC137, CCDC138, CCDC14, CCDC142, CCDC146, CCDC148, CCDC15, CCDC157, CCDC159, CCDC163, CCDC166, CCDC167, CCDC169, CCDC17, CCDC171, CCDC174, CCDC18, CCDC184, CCDC186, CCDC187, CCDC191,
CCDC194, CCDC198, CCDC22, CCDC24, CCDC25, CCDC28A, CCDC28A-AS1, CCDC28B, CCDC3, CCDC30, CCDC32, CCDC34, CCDC40, CCDC43, CCDC47, CCDC50, CCDC51, CCDC57, CCDC59, CCDC6, CCDC61, CCDC62, CCDC66, CCDC69, CCDC7,
CCDC71, CCDC71L, CCDC77, CCDC80, CCDC82, CCDC83, CCDC85B, CCDC85C, CCDC86, CCDC87, CCDC88A, CCDC88B, CCDC88C, CCDC9, CCDC90B, CCDC91, CCDC92, CCDC93, CCDC97, CCDC9B, CCL15, CCL15-CCL14, CCL16, CCL2, CCL22,
CCL27, CCL3, CCL5, CCM2, CCM2L, CCN1, CCN2, CCNA2, CCNB1, CCNB1IP1, CCNB2, CCNB3, CCNC, CCND1, CCND2, CCND3, CCNDBP1, CCNE1, CCNE2, CCNF, CCNG1, CCNG2, CCNH, CCNI, CCNJ,
CCNJL, CCNK, CCNL1, CCNL2, CCNO, CCNP, CCNQ, CCNT1, CCNT2, CCNY, CCNYL1, CCP110, CCPG1, CCR1, CCR10, CCR5, CCR7, CCR9, CCRL2, CCS, CCSAP, CCSER1, CCSER2, CCT2, CCT3,
CCT4, CCT5, CCT6A, CCT6B, CCT7, CCT8, CCZ1, CCZ1B, CD101, CD109, CD151, CD163, CD164, CD22, CD27, CD274, CD276, CD28, CD2AP, CD2BP2, CD300A, CD320, CD36, CD37, CD3G,
CD40, CD44, CD46, CD47, CD48, CD53, CD55, CD58, CD59, CD63, CD68, CD69, CD72, CD74, CD80, CD81, CD82, CD86, CD9, CD93, CD99, CD99L2, CDADC1, CDAN1, CDC123,
CDC14A, CDC20, CDC20B, CDC23, CDC25A, CDC25B, CDC25C, CDC26, CDC27, CDC34, CDC37, CDC37L1, CDC40, CDC42, CDC42BPA, CDC42BPB, CDC42EP1, CDC42EP2, CDC42EP3, CDC42EP4, CDC42EP5, CDC42SE1, CDC42SE2, CDC45, CDC50A,
CDC5L, CDC7, CDC73, CDCA2, CDCA3, CDCA4, CDCA5, CDCA7L, CDCA8, CDH11, CDH13, CDH17, CDH2, CDH24, CDH5, CDHR3, CDIN1, CDIP1, CDIPT, CDK10, CDK11A, CDK11B, CDK12, CDK13, CDK14,
CDK16, CDK17, CDK19, CDK2, CDK20, CDK2AP1, CDK2AP2, CDK4, CDK5, CDK5R1, CDK5RAP1, CDK5RAP2, CDK5RAP3, CDK6, CDK7, CDK8, CDK9, CDKAL1, CDKL1, CDKL2, CDKL3, CDKL5, CDKN1A, CDKN1B, CDKN1C,
CDKN2A, CDKN2AIP, CDKN2B, CDKN2C, CDKN2D, CDKN3, CDNF, CDO1, CDON, CDPF1, CDR2, CDR2L, CDS2, CDV3, CDYL, CDYL2, CEACAM1, CEACAM19, CEACAM21, CEBPB, CEBPG, CEBPZ, CEBPZOS, CELF1, CELF2,
CELF5, CELSR3, CEMIP, CEMIP2, CEMP1, CENATAC, CENPA, CENPBD1P, CENPC, CENPE, CENPH, CENPI, CENPK, CENPL, CENPM, CENPN, CENPO, CENPP, CENPQ, CENPS, CENPS-CORT, CENPT, CENPU, CENPX, CEP104,
CEP112, CEP120, CEP126, CEP128, CEP131, CEP135, CEP15, CEP152, CEP164, CEP170, CEP19, CEP192, CEP20, CEP250, CEP290, CEP295, CEP350, CEP41, CEP43, CEP44, CEP55, CEP57, CEP57L1, CEP63, CEP68,
CEP70, CEP76, CEP78, CEP83, CEP85, CEP85L, CEP89, CEP95, CEP97, CEPT1, CERK, CERS1, CERS2, CERS5, CERS6, CERT1, CES1, CES2, CES3, CES4A, CETN2, CETN3, CFAP119, CFAP141, CFAP184,
CFAP20, CFAP20DC, CFAP210, CFAP251, CFAP263, CFAP298, CFAP298-TCP10L, CFAP36, CFAP410, CFAP418, CFAP44, CFAP46, CFAP52, CFAP53, CFAP57, CFAP61, CFAP68, CFAP69, CFAP70, CFAP77, CFAP96, CFAP97, CFAP97D1, CFAP99, CFB,
CFDP1, CFH, CFL1, CFL2, CFLAR, CGAS, CGGBP1, CGNL1, CGREF1, CGRRF1, CHAC1, CHAC2, CHAF1B, CHAMP1, CHCHD1, CHCHD10, CHCHD2, CHCHD3, CHCHD4, CHCHD5, CHCHD6, CHCHD7, CHCT1, CHD1, CHD1L,
CHD2, CHD3, CHD4, CHD6, CHD7, CHD8, CHD9, CHEK1, CHEK2, CHERP, CHFR, CHI3L2, CHIC1, CHIC2, CHKA, CHKB, CHKB-CPT1B, CHLSN, CHM, CHML, CHMP1A, CHMP1B, CHMP2A, CHMP2B, CHMP3,
CHMP4A, CHMP4B, CHMP5, CHMP7, CHN1, CHN2, CHORDC1, CHP1, CHPF2, CHPT1, CHRAC1, CHRDL2, CHRM4, CHRNA10, CHRNA5, CHRNB1, CHRNE, CHST1, CHST10, CHST11, CHST12, CHST14, CHST15, CHST2, CHST3,
CHST6, CHST7, CHST8, CHSY1, CHSY3, CHTF18, CHTF8, CHTOP, CHUK, CHURC1, CHURC1-FNTB, CIAO1, CIAO2A, CIAO2B, CIAO3, CIAPIN1, CIART, CIB1, CIB2, CIBAR1, CIC, CIDEA, CIDEB, CILK1, CIMAP3,
CIMIP2C, CIMIP5, CIMIP6, CINP, CIP2A, CIPC, CIRBP, CIRSR, CISD1, CISD2, CISD3, CISH, CITED2, CITED4, CIZ1, CKAP2, CKAP2L, CKAP4, CKAP5, CKLF, CKLF-CMTM1, CKS1B, CKS2, CLASP1, CLASP2,
CLASRP, CLBA1, CLCC1, CLCF1, CLCN2, CLCN3, CLCN4, CLCN5, CLCN6, CLCN7, CLCNKB, CLDN11, CLDN12, CLDN15, CLDN5, CLDN6, CLDN7, CLDND1, CLDND2, CLEC14A, CLEC16A, CLEC17A, CLEC1A, CLEC2B, CLEC2D,
CLEC4M, CLEC5A, CLEC7A, CLECL1, CLHC1, CLIC1, CLIC4, CLIC5, CLINT1, CLIP1, CLIP2, CLIP3, CLIP4, CLK1, CLK2, CLK3, CLK4, CLMB, CLN3, CLN5, CLN6, CLN8, CLNS1A, CLOCK, CLP1,
CLPB, CLPP, CLPTM1, CLPTM1L, CLPX, CLSPN, CLSTN1, CLSTN3, CLTA, CLTC, CLTCL1, CLU, CLUH, CLYBL, CMAS, CMBL, CMC1, CMC2, CMC4, CMIP, CMPK1, CMPK2, CMSS1, CMTM3, CMTM7,
CMTM8, CMTR1, CMTR2, CMYA5, CNBD2, CNBP, CNDP2, CNEP1R1, CNGA1, CNGA4, CNGB3, CNIH1, CNIH3, CNIH4, CNKSR3, CNN2, CNN3, CNNM2, CNNM3, CNNM4, CNOT1, CNOT10, CNOT11, CNOT12, CNOT2,
CNOT3, CNOT4, CNOT6, CNOT6L, CNOT7, CNOT8, CNOT9, CNP, CNPPD1, CNPY2, CNPY3, CNPY4, CNRIP1, CNST, CNTD1, CNTLN, CNTN1, CNTNAP1, CNTNAP2, CNTRL, CNTROB, COA1, COA3, COA4, COA5,
COA6, COA7, COA8, COASY, COBLL1, COG1, COG2, COG3, COG4, COG5, COG6, COG7, COG8, COIL, COL12A1, COL13A1, COL16A1, COL18A1, COL1A2, COL21A1, COL23A1, COL27A1, COL3A1, COL4A1, COL4A2,
COL4A5, COL4A6, COL5A1, COL5A2, COL5A3, COL6A1, COL8A1, COL9A3, COLEC12, COLGALT1, COMMD1, COMMD10, COMMD2, COMMD3, COMMD3-BMI1, COMMD4, COMMD5, COMMD6, COMMD7, COMMD8, COMMD9, COMT, COP1, COPA, COPB1,
COPB2, COPE, COPG1, COPG2, COPS2, COPS3, COPS4, COPS5, COPS6, COPS7A, COPS7B, COPS8, COPS9, COPZ1, COPZ2, COQ10A, COQ10B, COQ2, COQ3, COQ4, COQ5, COQ6, COQ7, COQ8A, COQ8B,
COQ9, CORO1A, CORO1B, CORO1C, CORO2A, CORO2B, CORO6, CORO7, CORO7-PAM16, COTL1, COX10, COX11, COX14, COX15, COX16, COX17, COX18, COX19, COX20, COX4I1, COX5A, COX5B, COX6A1, COX6B1, COX6C,
COX7A2, COX7A2L, COX7B, COX7C, COX8A, COXFA4, CPAMD8, CPAP, CPD, CPE, CPEB2, CPEB3, CPEB4, CPLANE1, CPLANE2, CPNE1, CPNE2, CPNE3, CPNE4, CPNE5, CPNE7, CPNE8, CPNE9, CPOX, CPQ,
CPS1, CPSF1, CPSF2, CPSF3, CPSF4, CPSF6, CPSF7, CPT1A, CPT1C, CPT2, CPTP, CRACD, CRACDL, CRACR2B, CRADD, CRAMP1, CRAT, CRBN, CRCP, CREB1, CREB3, CREB3L2, CREB3L4, CREB5, CREBBP,
CREBL2, CREBRF, CREBZF, CREG1, CREG2, CRELD1, CRELD2, CREM, CRIM1, CRIP2, CRIPAK, CRIPT, CRISPLD1, CRISPLD2, CRK, CRKL, CRLF2, CRLF3, CRLS1, CRMP1, CRNKL1, CROCC, CROT, CRPPA, CRTAP,
CRTC1, CRTC2, CRTC3, CRY1, CRY2, CRYBA4, CRYBG3, CRYL1, CRYZ, CRYZL1, CS, CSAD, CSDE1, CSE1L, CSF1, CSF2RB, CSGALNACT1, CSGALNACT2, CSK, CSKMT, CSMD1, CSNK1A1, CSNK1D, CSNK1E, CSNK1G1,
CSNK1G2, CSNK1G3, CSNK2A1, CSNK2B, CSPG5, CSPP1, CSRNP2, CSRP1, CSRP2, CST3, CSTB, CSTF1, CSTF2, CSTF2T, CSTF3, CSTPP1, CT62, CTBP1, CTBP2, CTBS, CTC1, CTCF, CTDNEP1, CTDP1, CTDSP1,
CTDSP2, CTDSPL, CTDSPL2, CTF1, CTH, CTHRC1, CTIF, CTNNA1, CTNNAL1, CTNNB1, CTNNBIP1, CTNNBL1, CTNND1, CTNS, CTPS1, CTPS2, CTR9, CTRB1, CTSA, CTSB, CTSC, CTSD, CTSF, CTSH, CTSL,
CTSO, CTSS, CTSV, CTSW, CTSZ, CTTN, CTTNBP2NL, CTU1, CTU2, CTXN2, CUEDC1, CUEDC2, CUL1, CUL2, CUL3, CUL4A, CUL4B, CUL5, CUL7, CUL9, CUTA, CUTC, CUZD1, CWC15, CWC22,
CWC25, CWC27, CWF19L1, CWF19L2, CX3CL1, CXCL1, CXCL11, CXCL2, CXCL3, CXCL8, CXCR3, CXCR4, CXorf38, CXorf58, CXXC1, CYB561, CYB561A3, CYB561D1, CYB561D2, CYB5A, CYB5B, CYB5D1, CYB5D2, CYB5R1, CYB5R2,
CYB5R3, CYB5R4, CYB5R5, CYBA, CYBC1, CYBRD1, CYC1, CYCS, CYFIP1, CYFIP2, CYLD, CYP19A1, CYP1B1, CYP20A1, CYP27A1, CYP27B1, CYP2E1, CYP2R1, CYP2U1, CYP39A1, CYP46A1, CYP4V2, CYP4X1, CYP51A1, CYREN,
CYRIA, CYRIB, CYSRT1, CYSTM1, CYTH1, CYTH2, CYTH3, CYYR1, CZIB, D2HGDH, DAAM1, DAB1, DAB2, DACH1, DACT3, DAD1, DAG1, DAGLB, DALRD3, DAND5, DAO, DAP, DAP3, DAPK1, DAPK3,
DAPP1, DARS2, DAW1, DAXX, DAZAP1, DAZAP2, DBF4, DBF4B, DBI, DBN1, DBNL, DBP, DBR1, DBT, DCAF1, DCAF10, DCAF11, DCAF12, DCAF13, DCAF16, DCAF17, DCAF4, DCAF5, DCAF6, DCAF7,
DCAF8, DCAKD, DCBLD1, DCBLD2, DCHS1, DCK, DCLRE1A, DCLRE1B, DCLRE1C, DCP1A, DCP1B, DCP2, DCPH1, DCPS, DCTD, DCTN1, DCTN2, DCTN3, DCTN4, DCTN5, DCTN6, DCTPP1, DCUN1D1, DCUN1D2, DCUN1D3,
DCUN1D4, DCUN1D5, DCXR, DDA1, DDAH1, DDAH2, DDB1, DDB2, DDHD1, DDHD2, DDI2, DDIAS, DDIT3, DDIT4, DDOST, DDR1, DDR2, DDRGK1, DDX1, DDX10, DDX11, DDX17, DDX18, DDX19A, DDX19B,
DDX20, DDX21, DDX23, DDX24, DDX25, DDX27, DDX28, DDX31, DDX39A, DDX39B, DDX3X, DDX41, DDX42, DDX46, DDX47, DDX49, DDX5, DDX50, DDX51, DDX52, DDX54, DDX55, DDX56, DDX59, DDX6,
DDX60, DDX60L, DEAF1, DECR1, DECR2, DEDD, DEDD2, DEF6, DEF8, DEFB113, DEGS1, DEK, DELE1, DEMA1, DENND10, DENND11, DENND1A, DENND1B, DENND1C, DENND2B, DENND2C, DENND2D, DENND3, DENND4A, DENND4B,
DENND4C, DENND5A, DENND5B, DENND6A, DENND6B, DENR, DEPDC1B, DEPDC4, DEPDC5, DEPP1, DERL1, DERL2, DERL3, DERPC, DESI1, DESI2, DET1, DEXI, DFFA, DFFB, DGAT1, DGCR2, DGCR6L, DGCR8, DGKA,
DGKD, DGKE, DGKH, DGKQ, DGKZ, DGLUCY, DGUOK, DHCR24, DHCR7, DHDDS, DHFR, DHFR2, DHODH, DHPS, DHRS1, DHRS11, DHRS12, DHRS13, DHRS3, DHRS4, DHRS4L2, DHRS7B, DHRS7C, DHTKD1, DHX15,
DHX16, DHX29, DHX30, DHX32, DHX33, DHX34, DHX35, DHX36, DHX37, DHX38, DHX40, DHX57, DHX58, DHX8, DHX9, DIABLO, DIAPH1, DIAPH2, DIAPH3, DICER1, DIDO1, DIMT1, DIO1, DIP2A, DIP2B,
DIPK1A, DIPK2A, DIPK2B, DIS3, DIS3L, DIS3L2, DISC1, DISP3, DIXDC1, DKC1, DKFZp434P228, DKK1, DKK3, DKKL1, DLAT, DLC1, DLD, DLEC1, DLEU1, DLG1, DLG2, DLG3, DLG4, DLGAP4, DLGAP5,
DLK1, DLL1, DLL4, DLST, DMAC2, DMAC2L, DMAP1, DMC1, DMD, DMGDH, DMPK, DMRTA1, DMTF1, DMTN, DMWD, DMXL1, DMXL2, DNA2, DNAAF1, DNAAF10, DNAAF11, DNAAF19, DNAAF2, DNAAF4, DNAAF5,
DNAAF8, DNAAF9, DNAH14, DNAH2, DNAH7, DNAH9, DNAI1, DNAI4, DNAI7, DNAJA1, DNAJA2, DNAJA3, DNAJA4, DNAJB1, DNAJB11, DNAJB12, DNAJB13, DNAJB14, DNAJB2, DNAJB4, DNAJB5, DNAJB6, DNAJB9, DNAJC1, DNAJC10,
DNAJC11, DNAJC13, DNAJC14, DNAJC16, DNAJC17, DNAJC19, DNAJC2, DNAJC21, DNAJC24, DNAJC25, DNAJC25-GNG10, DNAJC27, DNAJC28, DNAJC3, DNAJC30, DNAJC4, DNAJC5B, DNAJC6, DNAJC7, DNAJC8, DNAJC9, DNAL1, DNAL4, DNALI1, DNASE1,
DNASE1L1, DNASE1L3, DNASE2, DND1, DNHD1, DNLZ, DNM1, DNM1L, DNM2, DNM3, DNMT1, DNMT3A, DNPEP, DNPH1, DNTTIP1, DNTTIP2, DOCK1, DOCK10, DOCK4, DOCK5, DOCK6, DOCK8, DOCK9, DOHH, DOK1,
DOK3, DOK4, DOK5, DOLK, DOLPP1, DONSON, DOP1A, DOP1B, DORIP1, DOT1L, DPCD, DPF2, DPF3, DPH1, DPH2, DPH3, DPH5, DPH6, DPH7, DPM1, DPM3, DPP3, DPP8, DPP9, DPY19L1,
DPY19L2, DPY19L3, DPY19L4, DPY30, DPYD, DPYSL2, DPYSL3, DQX1, DR1, DRAM1, DRAM2, DRAP1, DRC10, DRC11, DRC3, DRC4, DRC8, DRC9, DRG1, DRG2, DROSHA, DSCC1, DSE, DSEL, DSN1,
DST, DSTN, DSTYK, DTD1, DTD2, DTL, DTNA, DTNB, DTNBP1, DTWD1, DTWD2, DTX1, DTX3, DTX3L, DTYMK, DUS1L, DUS2, DUS3L, DUS4L, DUSP1, DUSP10, DUSP11, DUSP12, DUSP13B, DUSP14,
DUSP16, DUSP18, DUSP19, DUSP2, DUSP22, DUSP23, DUSP28, DUSP3, DUSP4, DUSP5, DUSP6, DUSP7, DUT, DVL1, DVL2, DVL3, DXO, DYM, DYNC1H1, DYNC1I2, DYNC1LI1, DYNC1LI2, DYNC2H1, DYNC2I1, DYNC2I2,
DYNC2LI1, DYNLL1, DYNLL2, DYNLRB1, DYNLRB2, DYNLT1, DYNLT2, DYNLT2B, DYNLT3, DYNLT4, DYNLT5, DYRK1A, DYRK1B, DYRK2, DYRK3, DYRK4, DYSF, DYTN, DZANK1, DZIP1, DZIP1L, DZIP3, E2F2, E2F3, E2F4,
E2F5, E2F6, E2F7, E4F1, EAF1, EAF2, EAPP, EARS2, EBAG9, EBF1, EBF2, EBF4, EBNA1BP2, EBP, EBPL, ECD, ECE1, ECE2, ECH1, ECHDC1, ECHDC2, ECHS1, ECI1, ECI2, ECM1,
ECPAS, ECSCR, ECSIT, ECT2, ECT2L, EDC3, EDC4, EDEM1, EDEM2, EDEM3, EDF1, EDIL3, EDN1, EDRF1, EEA1, EED, EEF1A1, EEF1AKMT1, EEF1AKMT2, EEF1AKMT3, EEF1AKMT4, EEF1AKMT4-ECE2, EEF1B2, EEF1D, EEF1E1,
EEF1E1-BLOC1S5, EEF1G, EEF2, EEF2K, EEF2KMT, EEFSEC, EEIG1, EEIG2, EFCAB11, EFCAB12, EFCAB13, EFCAB14, EFCAB5, EFCAB6, EFCAB7, EFCC1, EFEMP1, EFEMP2, EFHB, EFHC1, EFHD1, EFHD2, EFL1, EFNA1, EFNA3,
EFNA4, EFNA5, EFNB1, EFNB2, EFR3A, EFTUD2, EGFL7, EGFR, EGLN2, EGLN3, EGR1, EGR3, EHBP1, EHBP1L1, EHD1, EHD2, EHD3, EHD4, EHHADH, EHMT1, EHMT2, EI24, EID1, EID2, EID2B
